# positive regulation of voltage-gated calcium channel activity (GO:1901387)

Organism: Rattus norvegicus
Source: miEAA, GO Annotations indirect mature

microRNAs (1):
rno-miR-378a-3p
